Term: heart ventricle
Species: Mus musculus
Database: TISSUES (Jensen lab), knowledge channel; confidence from 1 to 5
Description: A chamber of the heart which receives blood from a corresponding atrium and from which blood is forced into the arteries.
Identifier: BTO:0000862
Parent terms: part of heart
Aspect: BrendaTissueOBO

Genes annotated directly (1):
- Nxf1 (nuclear RNA export factor 1): confidence 4, UniProtKB-RC
